Disease: spermatogenic failure 49
Species: Mus musculus
Database: Alliance of Genome Resources disease annotations
Description: A spermatogenic failure characterized by multiple morphologic abnormalities of the sperm flagella resulting in markedly reduced or no progressive motility that has material basis in homozygous or compound heterozygous mutation in the CFAP58 gene on chromosome 10q25.1.
Identifier: DOID:0112271
Synonyms: CFAP58-RELATED DISORDER; SPGF49
Parent terms: is a autosomal recessive disease; is a spermatogenic failure
Evidence codes: IEA electronic annotation

Associated genes (1):
- Cfap58 (cilia and flagella associated protein 58): implicated via orthology, IEA based on CFAP58 (Hsa)
